Organism: Homo sapiens
Source: DisGeNET, all sources
Class: Disease or Syndrome

Score 0.3 or more (243):
MC4R, PPARG, POMC, CPE, AGRP, LEP, LEPR, PCSK1, ENPP1, SIM1, UCP3, SH2B1, NR0B2, BBS4, MKKS, BBS1, CNR1, CRP, ESR1, HSD11B1, IL6, IRS1, LBP, LPL, CCL2,
ADIPOQ, SIRT3, SIRT1, ICAM1, CYP2E1, F2, PMCH, CD40, ACSL1, FOXO3, GPX3, HK2, NPY5R, HADH, ADRB2, ADRB3, APOE, GLUL, INS, NPY1R, TF, CARTPT, GHRL, INPP5E, FTO,
NEIL1, ADCY3, GNAS, NPC1, PRKAR1A, AHR, NTRK2, SDC3, SDCCAG8, MYT1L, KCNMA1, BBS2, RAI1, BBS9, MRAP2, HOXB5, AFF4, PACS1, BBS10, PHF6, VPS13B, AKT1, AQP7, DPYD, FAAH,
FASN, GCG, GH1, GNB3, HCRT, HTR2C, IGF2, LDLR, MC3R, MMP9, SERPINE1, PLIN1, PPARA, PPARD, PRKCH, PYY, PTPN1, TNF, UCP1, UCP2, NAMPT, FGF21, ANGPTL4, MKS1, BBS7,
PNPLA3, ARL6, TTC8, TMEM18, BBS5, GNPDA2, BBS12, RMST, NEGR1, BCHE, HTR2A, TUB, TBC1D1, KCTD15, HSPA5, MIR21, ADRB1, CIDEA, GCK, PTGS2, SREBF1, ALMS1, MTCH2, PPARGC1B, FGFR1,
SAT1, TNFRSF1B, NR1I3, STS, CD68, CTSS, CYP1B1, HMOX1, SOD1, TRPV1, NR1I2, CD163, MIR34A, ACACB, CES1, IGFBP2, NHLH2, SOD2, KSR2, CTF1, OGG1, PCK1, ACHE, GPX1, ITGAM,
SLC22A1, VLDLR, RAPGEF3, ADH1B, PARP1, CA3, CEBPA, CS, DDIT3, FCGR3B, FTL, IDO1, MRC1, PFKFB3, PRKAR2B, TFRC, AKR1C3, ZNF169, MIR130B, ABCA1, ACADM, ACLY, ACP5, ZFHX3, CASP1,
CD36, ENTPD6, COX7C, CPB2, CYB5A, ACE, NQO1, DRD2, ECHS1, EFNB1, EP300, ESR2, ETFDH, MTOR, GFPT1, GIP, GLP1R, MCHR1, NR3C1, HMGB2, IFNG, IL1B, IL10, IL18, LCN2,
LIPE, ME1, ALDH6A1, MMUT, NOS3, NPY, NPY2R, NUCB2, RARRES2, RBP4, SCD, SLC22A3, SLC22A2, STAT3, TGFB1, TLR4, UQCRC2, AKAP1, GAS7, PEX11A, SUCLG2, SUCLA2, APLN, SOCS3, SLC16A7,
ALDH1L1, PPARGC1A, RAB21, ZFR2, ZBTB7B, ADIPOR1, DCXR, CYCS, FGGY, CYP26B1, ATPAF1, ADIPOR2, WNT3A, LACTB, APCDD1, PPM1L, MIR130A, MIR184

Score 0.1 to 0.3 (542):
SERPINF1, SIRT6, CPT1A, CCKAR, DRD4, STK11, NR1H4, SERPINA12, HP, RPS6KB1, C3, GOT2, LIPC, PRKCB, NMU, AKT2, AR, CAV1, CDKN2A, CST3, IGFBP3, NMB, PNLIP, CCL5, MFN2,
ANGPTL6, ASIP, BCL2, CRH, GUCY2C, JAK2, NPPB, SNAP25, TSC1, AOC3, SOCS1, NR1H3, HRH3, ANKRD26, NNT, PRLH, ALOX12, GAPDH, GLRX, HK1, IGF1R, FADS1, NOS1, PON2, PRKG1,
SREBF2, NR1H2, XDH, SLC27A1, ATP5F1B, BAD, CRHBP, DCN, CFD, DRD1, GABRA6, PRLHR, HSD11B2, PROX1, PTPRF, CCL4, SDC1, TYK2, NCOA1, KDM3A, GALP, ADARB1, ALB, APOBEC1, RHOA,
ATP4B, ATP5F1D, BDNF, BNIP3, C5AR1, CAV2, CDKN1B, CTSC, CPS1, CYP19A1, DEFB1, FGG, G6PD, GIPR, GJA5, GPR12, GSTT1, HMGCS1, HTR1B, MAPT, KITLG, MYC, MYOD1, MYOG, NCF2,
NDUFB6, OTC, OXCT1, PDE3A, PIK3R1, PRKCD, PRKCI, DDI2, SFTPB, SLC9A3, SLC10A1, SRD5A1, STAT4, FADD, EHD1, PCSK1N, PLSCR3, GPAM, ABCG5, AACS, EHMT1, SFTPA1, FAIM2, DMD, BEST1,
CTNNB1, LMNA, SEC16B, COMT, ETV5, PTEN, HNF1A, TFAP2B, APPL1, ARG1, EGF, NRXN3, PRDM16, DUSP6, HNF4A, MAP2K5, RAP1A, H6PD, ATP6AP2, MLXIPL, MAGEL2, KISS1R, CADM2, ABCA4, HLA-DRB1,
TBX1, UBE3A, HDAC4, SETD2, SOX6, MTMR9, CEL, EMD, PDX1, ANOS1, MECP2, NF2, PAX6, ABCC8, TULP1, KMT2D, CUL4B, WWOX, WNT4, LZTFL1, AHI1, PROK2, CEP19, LINGO2, BLK,
EIF2S3, ELN, FGFR3, GATA4, GLDC, KCNJ11, NEUROD1, PAK3, RFC2, SOX2, SOX3, WT1, HESX1, ARNT2, MED12, TRIM32, FTSJ1, TNNI3K, RAB23, KIDINS220, RPTOR, ARL13B, ACADVL, ADCY9, AGER,
AGT, AGTR2, AHSG, AMY1A, AMY1B, AMY1C, APOA1, APOB, APP, APRT, KLK3, ARL3, ARVCF, RERE, ATRX, BGLAP, BRAF, BRCA2, BRS3, CA4, CACNA1S, CCK, CETP, CLCN4, CNGB1,
CNGA1, CRX, CTSH, CYP7A1, DGKG, DCC, DLG3, DNMT3A, DPP4, EDN1, MEGF8, ERBB2, FABP4, FABP2, ACSL4, FAT1, FGF8, FHL1, FOXO1, FLII, GABPA, GABRA3, GABRD, GDI1, GHR,
GHSR, GNAT2, GP1BB, GPT, GRN, GTF2I, GUCA1B, HCFC1, HIF1A, HLA-DQB1, HOXB3, IAPP, IDH3A, IDH3B, IGF1, IL1A, IL1RN, IL6R, CXCL8, IL17A, IMPDH1, INSR, ITPR3, KCNH2, LIMK1,
SMAD4, MAK, MFAP1, NR3C2, MOG, MTHFR, MYH9, NCAM2, NEK2, NFE2L2, NINJ1, NPHP1, NRL, OTX2, P2RY11, PAX4, PAX5, PCDH9, PDE4D, PDE6A, PDE6G, PDGFB, PDE6B, PIK3CA, PIK3CB,
PIK3CD, PIK3CG, PLG, POLG, PON1, POU3F4, PRKAA1, PRKAA2, PRKAB1, MAPK1, MAPK8, PRL, PTH, PTX3, RAP1B, RBP3, PRPH2, REN, RGR, RHO, RLBP1, ROM1, RP9, RP1, RP2,
RPGR, RPE65, RPS6KA3, RREB1, SAG, SCN1A, SHBG, SHOX, SKI, SLC2A4, SLC5A2, SLC6A4, SLC8A1, SMARCB1, SOX10, SPP1, SRY, SYP, TACR3, TAF1, TBCE, TBX3, TCF7L2, TCOF1, TSPAN7,
TP53, HIRA, TNFSF4, UFD1, USH2A, CLRN1, KDM6A, VDR, VEGFA, CLIP2, ZNF711, ZNF41, GLRA3, IFT88, USP9X, KLF11, OFD1, KCNAB2, IRS2, DGAT1, FGF17, PROM1, BAZ1B, AIP, USP8,
PRPF4, PRPF3, LRAT, NRXN1, HS6ST1, ARHGEF6, GDF15, GTF2IRD1, CLOCK, SEC24C, IFT140, FRMPD4, DHX38, TRIM66, FGF19, NR2E3, HUWE1, TOPORS, APC2, SEMA3A, MERTK, DEAF1, PRPF8, FARS2, PNPLA6,
IFT27, MID2, IL1RAPL1, PNKP, CNKSR2, ZNF365, SNRNP200, IQSEC2, POGZ, SYNE2, DDHD2, RPGRIP1L, TTC28, SYNE1, ARHGEF18, ADNP, CRB1, ARL2BP, PDSS1, FLRT3, PRPF6, FSCN2, SIN3A, NSMF, PRPF31,
IFT172, MYCBP, TBL2, RNU1-1, RBMX, SH3KBP1, SCAPER, IMPG2, WDPCP, INSIG2, NIN, SUFU, PRMT7, UGT1A10, UGT1A8, UGT1A7, UGT1A6, UGT1A5, UGT1A9, UGT1A4, UGT1A1, UGT1A3, IL17RD, CNNM2, PHIP,
POMGNT1, CHD7, WDR11, ERMARD, SPATA7, KIZ, ANGPTL8, KLHL7, RETN, MRPS22, PNPLA2, HACE1, KIAA1549, SLC7A14, SUGP1, HAMP, AGBL5, STEEP1, SEMA4A, NSD1, UPF3B, RSRC2, CCDC28B, TMEM43, IRX3,
STEAP4, ZNF408, ALG13, RABEP2, DHDDS, IFT74, CEP290, SPG11, ALPK1, SPRY4, LAS1L, TRAPPC9, FAM161A, CCDC77, SLC9A7, SHANK3, TMEM67, CDHR1, BBIP1, REEP6, NLRP3, RAB39B, APOA5, CANT1, PROKR2,
ZNF513, POC5, HGSNAT, PTCHD1, SOCS2-AS1, RDH12, KLB, CFAP418, LRRN4, ARX, JMJD1C, FNDC5, COPD, HS6ST3, TTC28-AS1, CCDC141, FFAR4, EYS, ZNF81, KIF7, CERKL, LHFPL3, PCARE, FEZF1, USP27X,
EML6, LINC01122, CASC15, HOXB-AS3, BDNF-AS, PRCD, ZGLP1, GHRLOS, KCNJ18, BCDIN3D-AS1, FPGT-TNNI3K, LINC01524, SCN1A-AS1, LRRC53, LINC02465, LINC02055, CRYZL2P-SEC16B

Score below 0.1, mostly text-mined (2034):
ARSA BAAT GCKR MSTN LPA MPO NNMT SORT1 SPARC CIDEC SPX IL33 ZBTB7C GRK2 APOA2 APOC3 AZGP1 CASR CD59 CMKLR1 EDNRA GAD2 GCGR MAOA PHB1
SFRP5 SI MGAM LPIN1 CHDH ACKR3 GPBAR1 MIR122 MIR155 ADRA1A ADRA2B AGTR1 AMH CAT CPT2 EPO FBN1 GPR42 IL15 LGALS3 MME MMP2 SSTR4 THBS1 TNFRSF1A
LPAR2 CXCR6 SIRT2 CDKAL1 LGR6 TNMD GPR151 NRG4 PCSK9 ENHO MIR146A MBOAT4 ANPEP AVP CCND1 CAD MAPK14 CXADR DIO2 EGFR F5 ITGAX LECT2 NTS TNFRSF11B
PDK4 BRD2 ATXN2 SGK1 SLC2A1 WNT5A CNBP FGF23 FZD4 MBD2 GRAP2 KHDRBS1 ADAMTS13 CAPN10 NISCH MGLL ANGPTL2 LPAR3 IL37 GAL RCBTB1 CHPT1 TRIB3 C1QTNF5 MRGPRX3
MRGPRX4 OXER1 GPRC6A MRGPRX1 GOLGA6A MIR221 MIR27A VN1R17P GPR166P ACP1 PLIN2 ADM ANGPT1 BMAL1 ARR3 BCL2A1 CEACAM1 BMP4 SERPINA6 CD14 CRK F2RL1 F3 FKBP5 GTF2H1
HGF NR4A1 HSPA1A HSPA1B KRT16 LCT MGAT1 MIF MSRA MTNR1B MTRR MYD88 OPRM1 OSM OXTR PGR MAPK3 MOK RENBP RORC ROS1 SAA1 SLC5A1 SPG7 TLR2
TLR3 TM7SF2 VCAM1 WNT1 WNT10B XBP1 AIMP2 CCN4 SQSTM1 SELENBP1 XPR1 IL32 GPR55 TRIM13 AHSA1 NUP62 RNF19A POLDIP2 SLC17A5 DCTN4 BFAR CCHCR1 ITLN1 APOM NMUR2
ACE2 MFRP GPR119 MIR143 MIR33A CXADRP1 ACACA ADRA2A APLNR ARG2 CALCR CD38 CD44 CDH13 CHI3L1 CNTF MAP3K8 COX8A CTLA4 DBP DECR1 EPHB2 ESRRA FGF1 FOXC2
FN1 GC GHRH FFAR1 GPS2 CXCL2 HMGB1 HSPA4 HSPD1 IFNA1 IFNA13 IGFBP1 IL2 INPPL1 KCNQ1 KNG1 KRAS MCL1 MEST MGAT2 MT-CO2 MTTP NFKB1 NHS GNE
NPPC PKD1 MAPK9 PSMD9 CXCL5 SFTPD SNRPN TFAM TMPRSS2 TPD52 TWIST1 VGF DLK1 CREG1 PTER ABCG2 FST IGF2BP2 METAP2 SPINK4 HPGDS ANGPTL3 RABGEF1 TBK1 A1CF
NOX4 IL22 SCLY TERF2IP CRTC3 TRPM8 SESN2 SYVN1 DGAT2 LYPLAL1 SLC30A8 ANKK1 C1QTNF12 MIR146B LOC110806262 NR0B1 ALDH1A1 AKR1B1 ALOX5 ANGPT2 APOA4 APOC1 FAS ATF4 BRCA1
BTF3P11 CAPN5 VPS51 CALCA CALR CD1D CD5L CDK4 CHGA CISH CREBBP CX3CR1 CYBA CYBB DDT DNMT1 EIF4EBP1 ESRRG FOS FSHR NR5A1 GAS6 GGT1 FFAR2 GSTM1
GUCA2B CFH HOXA5 HTR2B IL1R1 IL4 IL6ST CXCL10 INSIG1 INSRR IRF5 IRF6 KCNK3 LIPA LOX LRP5 SMAD3 MBL2 MMP1 MMP3 NDN NDUFAB1 CCN3 OLR1 PRKN
PC PDE3B ABCB1 PLA2G1B PPY TAS2R38 RNASEL S100A9 SCN10A SELENOP SFRP4 SLC6A3 SLC6A8 SST STAT5A STAT5B SULT2A1 ADAM17 TH THY1 TLE3 TLR5 TSHR TST TTN
VWF TFEB NR4A3 NRIP1 ARID1A OGT APOL1 LGR5 HDAC3 PER2 MSC KL IKBKE LPIN2 RAPGEF5 BMS1 IP6K1 MED13 PTPRU LRPPRC GDF11 SORBS1 POSTN EBP FSTL1
SLC6A14 MMRN1 ZFPM2 BACE1 NOCT SPAG8 PDCD4 REM1 KLF15 PYCARD RMC1 PSAT1 TAS2R13 SOST GPRC5B ARID4B LEPROT MEG3 APOBR CTNNBL1 LRRC8A ARRDC3 UBL5 SLC25A19 NOD2
HIF3A HDAC11 MOGAT2 MCHR2 GARIN1B TSLP C1QTNF6 LEAP2 ACVR1C CERS6 HSPA12A HCAR2 LCE1C GFRAL C1QL3 MIR126 MIR148A MIR199A1 MIR199A2 MIR223 MIR26B MIR181D GGTLC5P SNORD116@ GGTLC3
GGT2P CCR2 GGTLC4P FOXO6 LINC01672 LOC102723407 PERCC1 MTCO2P12 ADA ADCY5 ADCY8 ACAN AIF1 ALDH2 ALOX5AP AMD1 AMPD1 ANXA1 ANXA2 APOD ASCL1 ASPA ATF3 ATP5F1A BDKRB2
BGN BMP2 BMPR1A C1QBP C3AR1 CAST CASP3 CBS FLVCR2 CD8A CDK6 CDKN1A CDKN2B CEACAM5 CHIT1 CHRM2 CHRNA2 CHRNA3 CHRNA5 CHRNB4 CLU CCR5 COL6A3 COMP COPA
COX4I1 CP CPT1B CRABP1 CREB1 CREM CRY1 CSF1R CCN2 CTSK CUX1 CYP1A1 CYP1A2 CYP2A6 CYP2B6 CYP2B7P CYP27A1 DAG1 DBI ATN1 RCAN1 TSC22D3 DSPP DUSP1 EGR1
ELANE ENPEP EPAS1 ERG ERN1 FBL F13A1 PTK2B FCGR2B FDXR GPC4 FGB FGF2 FGF5 FGF10 FGF13 FGL1 FKBP4 FOXM1 FLT1 FMO3 G6PC1 GABRA2 GEM GFAP
GFER GJA1 GJA4 GK GLB1 GLO1 GNRHR GPD1 CXCR3 LPAR4 GPER1 GSTP1 H2AX HFE HHEX HOXD13 HSF1 HSPA2 HSPG2 TNC IDE IFNB1 IGFALS IKBKB IL13
ING2 ISL1 EIF6 JAK3 KISS1 KRT7 KRT18 LCAT SMAD2 MAF MAS1 MC1R MC5R DNAJB9 MDK MFAP2 MMP14 NR4A2 MUSK NFATC3 NFE2L1 NGF NNAT NOS2 NPPA
ORM1 PAEP REG3A SERPINA5 ENPP2 PECAM1 PER1 PFKP PGC PGF SERPINA1 PIN1 PKM PLA2G4A PLAG1 PLAT PLTP PON3 PRCP PREP PRKCA MAPK10 MAP2K3 PROC PROS1
TMPRSS15 PTPN2 RAPSN RGS2 S100A8 S100B SAA2 ACSM3 CCL11 CCL19 CCL20 SELP SELPLG SETMAR SFRP1 SHC1 SLC2A2 SLC6A2 SLC15A1 SLN SNRNP70 SOD3 SORL1 MAP3K7 TAL1
TAFAZZIN TBX15 TCF21 TEK TERF1 THBD THRB THRSP TIMP1 TIMP3 TPH1 CRISP2 TRH TRPC1 TRPM2 TNFRSF4 TYRP1 UCN UROD USF1 VIM VIP WFS1 XRCC1 CXCR4
PRRC2A PLA2G7 AAAS TAM PLA2G6 ATRN DGKE TNFSF11 KLF7 TNKS TNFSF14 TNFSF10 SOCS2 CCN5 KAT2B SPHK1 ARTN CLDN10 NOG KLF4 SLIT2 PPIG SLC22A8 LIPG ATG5
MAGED1 LITAF TBPL1 NPEPPS GDF3 ABCG1 RGS6 KEAP1 DNAJC6 TBC1D4 MVP BCL2L11 DNM1L TOB1 SORBS3 PRG4 AP3S2 HMG20A CCL27 HPSE NPFFR2 GPR83 MTMR11 SLC27A2 NUDT3
ATF6 NT5C2 KDM4B ZNF423 RRS1 NEDD4L CRTC1 PADI4 SMUG1 DAPK2 PPP1R15A PLA2G15 CADM1 PANX1 ZNF318 BAMBI PTPN22 HAVCR1 ACAD8 SGSM3 SLC27A6 SCG3 CD274 REPIN1 NPC1L1
ABHD5 HSPA14 DNAJC27 TNFRSF12A IL23A KLF13 LUC7L3 TM6SF2 PTOV1 APPL2 QRSL1 LGR4 SLC30A10 SELENOS ACSS2 MYDGF METTL3 CCL28 SUCNR1 ATP10D ABHD6 ARHGAP21 CFAP97 IL21 GER
SENP2 THADA XYLT2 CARD9 HHIP CERK P2RY12 IL25 PINK1 VKORC1 METRN MUL1 DHX40 ADM2 WDR26 FLAD1 TLR10 ROPN1L SGIP1 IL38 SPZ1 ACCS SLC39A13 NLRP12 PRRT2
UCN3 C1QTNF1 THEM4 ANTXR2 RBM45 FUNDC1 HT IL34 CCDC80 LINC00689 CBLL2 SGMS2 CRTC2 PRSS55 BRWD3 ASPM HCCAT5 METRNL RGMB C1QTNF9 GSTK1 MALAT1 RTL1 LINC01194 MIR107
MIR10B MIR141 MIR152 MIR15B MIR200B MIR222 MIR23A MIR29A MIR32 MIR96 EIF2AK4 MIR342 PLF MIR425 MIR519D PYY3 NCF1 MIR532 PLIN4 C20orf181 CD24 MIR1275 AAA1 BED LOC102724560
LARP1BP2 RNU6-392P A2M AAVS1 ABO ACAT2 ACP3 ACTB ACTN3 ADCYAP1 ADORA1 ADORA2A ADORA2B ADORA3 CRYBG1 ALDOB ALOX15 ALPL AMBP AMY2A AMY2B ANK2 ANXA6 APC AIRE
BIRC2 BIRC3 APLP2 AQP9 ABCC6 RND3 ARRB2 ARSD ASAH1 ATIC ATM ATP2A2 ATP2A3 ATP5F1E ATP7B AVPR1A AVPR1B BCAT1 BCAT2 BCL6 TNFRSF17 OPN1SW BCS1L CFB BHMT
BID BLVRA BMI1 BMPR2 DST ZFP36L1 BUB1B TSPO CFAP410 CA5A CALD1 CAMK2A CAMP CAPN1 CAPN2 CAPN3 CAPNS1 CASP8 RUNX1 RUNX1T1 CBR1 CCKBR KRIT1 CCNE1 MS4A1
CD33 SCARB1 SCARB2 ENTPD1 CD47 CD48 CD69 CD74 CD79A CD81 CDK1 CDC42 CDH2 CDH11 CDK5 CDK8 CDX2 CEBPB CEBPD CETN1 CFTR CEACAM8 CHD2 CHEK1 CHRNA4
CLCN3 CLCN7 CLK2 CLN3 CLTA CMA1 CCR6 CCR7 ACKR2 COL1A1 COL4A1 COL6A1 COL9A3 COL12A1 CORT CPN1 CPN2 CRHR2 CRMP1 CRY2 CSE1L CSF2 CSF3 CSK CSTA
CTNND1 CTRL CTSB CTSL CYP2C9 CYP2D7 CYP2D6 CYP3A4 CYP11A1 CYP17A1 CYP21A2 CYP24A1 CYP27B1 DACH1 DAPK3 AKR1C2 DIH1 DIO1 DNAH8 DOCK2 DPT DRD5 DUSP5 DUSP9 E2F1
ECT2 EDNRB EIF2S1 EIF4E EIF4EBP2 ELAVL2 ENO2 ERBB4 ERCC2 ERCC4 ESRRB ETFA ETV3 EZH2 F2R F2RL2 F9 F10 F11 FABP3 FANCB FAT2 FCGR1A FCGR3A FDFT1
FDPS FES FOXC1 FLNA FLNC FLT3 FPR2 FSHB FYN SLC37A4 GABPB1 GALE GALR1 GALNT2 GATA2 GCH1 OPN1MW GCY GDF2 GDF10 GFI1 GH2 GJA3 GJA8 GLI1
GLI2 GM2AP1 GNA12 GNAQ GNRH1 GOLGB1 UTS2R GPR35 GPR39 FFAR3 GRK4 GRK5 GPX4 GRB14 GRIN1 CXCL1 GRP GSK3A GSK3B GSR GSTA4 MSH6 GTF3A GUCA2A GUCY2D
HADHA HAS2 HDAC2 HEXA NRG1 HLA-B HLA-DRB3 HMBS FOXA2 HNRNPA1 HNRNPH1 HOXC9 HOXC10 HPR HES1 HSD17B1 HSPB1 HSP90AA1 HTR1D HTR3A HTR6 IARS1 ICAM3 ID1 ID3
IFI27 IFNGR1 IGFBP7 CCN1 IL1RAP IL2RB IL5 IL9 IL10RA IL16 TNFRSF9 ILK IRF1 IRF3 IRF4 IRF7 ITGAD ITGB2 ITGB6 ITPR2 KCNJ5 KCNJ13 KHK KIR2DL1 KIR2DS1
KIR3DL1 KIR3DL2 KRT31 LALBA LETM1 LGALS1 LIF LNPEP LOXL2 LRP1 LRP2 LTA CYP4F3 LTBP3 LUM CD180 LY75 NBR1 SMAD6 MAOB MARK1 MARK3 MBP MC2R ADAM11
MDM2 MEFV MAP3K3 MAP3K5 MGAT3 MIP MLH1 MMP12 MMP15 MMP19 CD200 MSH2 MSN MST1R MT1B MT2A MT-ATP6 MT-CYB MTHFD1 MT-ND1 MTR MUC1 MYCL MYH6 MYH7
MYL2 NCAM1 NCK1 NEFL NFYA NMBR NOTCH2 NPR1 NRF1 NTSR1 OMG OPRD1 P2RX7 P2RY2 P4HB SERPINB2 PAM CNTN3 PCK2 PCNA PDC PDCD1 PDE4B PDK1 PDK2
PEG3 PEX1 SLC25A3 PHF2 SERPINA4 PIM1 PITX3 PKHD1 PLA2G2A PLA2G5 PLAGL1 PLAU PLCB2 PLD1 PLEK PLK1 PLOD2 PLXNA1 PMAIP1 PNOC PRRX1 POU3F2 POU5F1 PPIA PPIB
PPID PPP2R2A PPP2R5C NPY4R PRB1 PRKD1 PRKCZ PRKDC MAPK7 MAP2K6 EIF2AK2 PRNP PROP1 RELN KLK7 PSEN1 PSG5 PSMB6 PTCH1 PTGDR PTGDS PTGS1 PTPN6 PTPN11 PTPRB
PTPRC PTPRE PTPRJ PTPRS PVALB RAC1 RASA1 RASA2 RBMS1 REG1A RGS4 RNASE2 ROBO1 ROCK1 RPL10 RPL11 RPL29 RPS19 RRAS RYR2 S100A4 S100A6 S100A7 S100A12 SAA3P
TSPAN31 MSMO1 CCL3 CCL7 CCL8 CCL14 CCL17 CCL18 CCL22 CXCL11 CX3CL1 SDC2 CXCL12 SEL1L SELE SELENOW MAP2K4 SFPQ SFRP2 SRSF1 TRA2B SCG5 SH3GL1 ST6GAL1 ST3GAL2
SLC2A3 SLC2A5 SLC5A5 SLC6A12 SLC12A3 SLC16A1 SLC19A1 SLPI SNAI2 SMARCA2 SMO SMPD1 SNCA SNCG FSCN1 SOAT1 SPI1 SPINK1 SPTA1 SPTBN1 SRC ITPRID2 SSTR2 ST2 ST13
STAT1 STAU1 STC1 SULT1E1 STXBP3 SULT1A1 SUV39H1 SYT4 TAC1 TAC3 TADA2A TAT TBL1X TBXA2R TCEA1 HNF1B TCN2 TFDP1 TFF2 TFF3 TGFB3 TGFBR2 THBS2 THRA TIE1
TIMP4 TSPAN8 TNNI3 TP73 NR2C2 TRAF6 TRP-TGG3-1 TRPC3 TRPS1 TTR TUFM TYRO3 UGT1A UTRN VAV2 VEGFC WAS LAT2 WNT7A WRN YY1 YWHAZ ZFP36 ZBTB16 ZNF214
PRDM2 MOGS FZD5 SEMA3B REEP5 LAP GHS LHX3 ADAM12 MFAP5 HMGA2 GDF5 NCOA3 BAS NAA10 TKTL1 SERF1A PICALM BRAP TAGLN2 ULK1 EIF2S3 NCK2 DOC2B CYP4F2
MAPKAPK5 BHLHE40 PIAS1 DENR PDXK UNC5C PDE5A SLC4A4 STX16 BECN1 TNFRSF25 ADAM19 TNFSF12 TNFSF9 TRIM24 FGF18 CES2 NRP1 HCAR3 ASAP2 LDB1 PER3 EIF2S2 SNURF WASF1
USP10 PCSK7 ZBED1 SLC33A1 LRRFIP1 AURKB UBE2L6 GPR50 DHRS3 S1PR2 B4GALT5 SNAP29 SLC22A6 LONP1 FADS2 NCR2 GSTO1 AIM2 MAP4K4 LY86 CHST3 STX8 ADAMTS1 GAL3ST1 BAG3
PTGES CXCL14 MRPL33 VPS26A BCAR1 NR1D1 PREPL WTAP NCOR1 EDEM1 PUM1 SEMA3E SART3 KMT2B PIEZO1 MELK GAB2 C2CD5 SGSM2 SEC16A KBTBD11 LPGAT1 THRAP3 KCNE2 AKT3
TANK HDAC6 INSL5 CHAF1A PARP2 GJC1 ABCC5 PPIF BCAP31 FAM13A TRIM28 WASF2 DHRS9 RBM6 RNF41 CALCRL ANGPTL7 TRIB1 PLIN3 RCAN2 SPRY1 IRX5 RAMP2 RAMP3 RTN3
AKR1A1 KLF2 CITED2 CEPT1 PEMT PIAS3 YAP1 IFI30 OLFM1 TOMM40 MAD2L2 TIMM44 SLC9A6 NCOA2 SEMA4D SEMA3C KAT5 HYOU1 ZNRD2 PRDX4 ARL6IP5 AGPAT2 SLC35A1 OLFM4 DPYSL4
TXNRD2 SCGN RGS14 CAMKK2 CELF1 CGRRF1 DCTN6 GNA13 TNFSF13B POLD3 OGA NFAT5 NES SEPTIN9 CCR9 WASF3 PPP1R13L LILRB1 ADAM28 USP19 MRPS30 UTS2 PAPOLA PRDX3 FERMT2
SDS SLC27A5 SLC27A4 RIPK3 RAPGEF4 ADAMTS5 PRDM4 WDHD1 MAP4K5 IRAK3 AKAP13 KLHL2 VSIG4 PDAP1 TUSC2 OIP5 SYNPO VASH1 MLXIP KLRK1 RAB18 WDTC1 CAND2 KDM4C KDM6B
GPD1L PASK NBEAL2 SIK2 PHLPP1 PSD3 SIK3 DICER1 SIRT5 SIRT4 NCS1 MLYCD TARDBP OTP TRAM1 SEC14L2 DDAH2 AMACR MKRN1 LY96 DIANPH GCA SPDEF TAFA5 PRDX5
MOB4 POC1A GEMIN5 EGFL6 SNED1 GORASP2 ZZZ3 ACOT11 DNM3 CFAP61 KIFBP FBXO3 NUPR1 FETUB NPTN MLH3 NOX1 FOXP1 INTU NAAA GLS2 HCAR1 SIT1 TMEM97 STK39
MCAT DESI1 MAT2B DLL1 FLVCR1 MCTS1 NOB1 PHPT1 MYLIP BRD7 LGALS13 TRPM5 HOOK2 MDFIC NXPH1 PLA2G2E SOCS7 G0S2 NOX3 DELEC1 NEUROG3 ASAP1 TAS2R14 F11R PDE11A
FOXP3 TMED7 APH1A SLC45A2 MZB1 RXFP3 KCNK9 TLR8 RSRC1 DACT1 TAOK3 PRKAG2 DCDC2 SIRT7 LSR ACSL5 ADA2 LRP1B GPR84 RAB4B CNTN5 FAM3B POLE3 NANS TREM2
TREM1 SLC38A2 RETREG1 XRN1 KRT20 RNF216 EXOSC4 ROBO4 DDIT4 EGLN1 ARL15 RBFOX1 QPCTL VPS13C CASZ1 CYP2W1 TMEM160 PLAAT2 ULK4 MARCHF1 PID1 ATG16L1 MTPAP PRMT6 NUDT11
MOB1A PSPC1 LARP6 LAPTM4B IMPACT SAGE1 PLXNA3 MIOX BMP2K STAP2 ZNF407 HIF1AN VPS35 CNDP2 SEPTIN11 MBD5 MCTP2 ADCY10 DOK5 CPAP EAF2 CISD1 PSENEN LMO3 CMAS
SULF2 ANKH GPCPD1 PARD3 SLC2A9 ASAH2 SPHK2 CELF4 SEMA3G BMAL2 DUSP22 RGMA SLC12A9 RPGRIP1 TIGAR LPAR5 CD248 ATP10A JPH3 AS3MT SLC24A3 AHRR ZNF608 NLGN2 SEMA6A
LRRN1 CHD8 MAGEE1 CPNE5 DENND1A METTL14 MARK4 CCAR2 PTBP2 CXCL16 NLRC4 TRPV4 ALOXE3 FAM3A EXOC4 ELOVL5 CPAT1 GAS5 UBE2O DMRTA1 NPVF MTMR14 CLEC7A EBF2 NUCKS1
AIDA RFX7 NDRG4 NBEAL1 WNK1 STK33 NABP2 ASPSCR1 ELOVL6 APOO MBOAT7 PPP1R3B FN3KRP TBL1XR1 CARF CSPP1 MAP9 RIN3 DOCK5 PTGES2 ASRGL1 SPSB1 FUZ LPAL2 ITIH5
CMIP WNT5B SLC38A1 ARHGAP24 PARP9 ITCH TMTC1 IMMP2L ADGRV1 HORMAD1 POLR1B MAF1 CHCHD5 HOPX COL25A1 ZGPAT ZNF469 CNDP1 GPAT3 PERM1 RAX2 MFSD2A SLC35B4 ABCC11 LGALS12
HELZ2 TSPYL5 SIGLEC12 UCN2 SCRN2 MCU TBL1Y PYGO2 CERS5 GGTLC1 SLC38A5 PRDM6 SFXN1 PPP1R14A DBA2 TXNRD3 SORCS1 OSBPL11 C1QTNF3 C1QTNF7 HAUS1 SLC5A11 SLC22A12 ABHD15 LRG1
AGAP2 FTSJ3 RLN3 TWIST2 MSS51 GSTO2 TPH2 SPPL3 IQCK ZNF543 CPT1C OSCP1 SLCO6A1 TAAR1 KLF14 GPAT4 MAGEC3 MAGEE2 S100A16 TRIM69 MACROD2 PIWIL4 CDAN1 LYPD4 TICAM1
CILP2 ATP8B3 CREB3L4 HJV PM20D1 PHETA2 PLB1 ZNF385B ERFE XXYLT1 CNTN4 PAQR3 CREBRF SLC2A12 VKORC1L1 KCTD7 SLC35G1 MARCHF10 TMPRSS6 NLRP6 PGAM5 DCP1B ARID2 METTL21C MLKL
PIKFYVE SPRED2 TAPT1 CCDC171 MTIF3 TMEM26 MARCHF8 PHACTR1 HOXA11-AS THSD7A PELI3 IL27 ANGPTL5 NPNT TCERG1L SGMS1 IS1 TAS2R12P HCA1 NAP1L5 IFNL3 IFNL1 JAKMIP3 H19 OR10A4
HID1 CCDC57 CAVIN1 RSPO1 FLJ33534 PNPLA1 GPIHBP1 STING1 SLC35D3 MCIDAS GNAT3 SLC35B2 LCE1A TICAM2 ASPG KCP USP17L2 CHKB-CPT1B SUMO4 THEMIS UOX USP17L9P MIR125A MIR132 MIR136
MIR140 MIR144 MIR145 MIR149 MIR150 MIR17 MIR192 MIR19B1 MIR200A MIR203A MIR204 MIR210 MIR216A MIR22 MIR23B MIR27B MIR28 MIR296 MIR30C1 MIR30C2 MIR30D MIR31 MIR320A TNFSF12-TNFSF13 DNAJB3P
PLIN5 EEF1A1P11 BECN2 MIR324 MIR326 MIR335 MIR374A CISD2 MIR361 MIR377 MIR378A MIR379 MIR383 MIR423 MIR424 MIR31HG MIR429 MIR448 MIR20B MIR496 MIR522 DELYQ11 MIR483 POU5F1P3 POU5F1P4
PPP1R3G RPL7P9 MIR33B MIR551B MIR593 MIR634 MIR652 MCHR2-AS1 USP17L24 USP17L25 POTEF USP17L26 USP17L27 USP17L28 USP17L29 USP17L30 OPN1MW2 SERF1B MIR758 MIR675 ZSCAN30 VTRNA2-1 MIR374B MUPP DIP
ENDO1 IBD20 WAGRO BOP MIR1908 TMED7-TICAM2 LY75-CD302 TMX2-CTNND1 DEL11P13 KLRC4-KLRK1 COMMD3-BMI1 MIR4777 MIR4460 MIR4443 MIR4517 BIRC6-AS1 PGR-AS1 OPN1MW3 LSINCT5 LINC01412 MACORIS LOC102724197 LOC102724971 ERICD SKAP1-AS2
LINC00237 LRP1-AS CST12P RN7SL263P SIRT1-AS ORI6 STIN2-VNTR H3P23 H3P10

Disease: Obesity
UMLS: C0028754
